# triplex DNA binding (GO:0045142)

Organism: Homo sapiens
Source: miEAA, GO Annotations indirect mature

microRNAs (35):
hsa-let-7a-5p, hsa-let-7b-5p, hsa-let-7c-5p, hsa-miR-1281, hsa-miR-1286, hsa-miR-149-5p, hsa-miR-25-3p, hsa-miR-2682-3p, hsa-miR-3173-3p, hsa-miR-324-5p, hsa-miR-3658, hsa-miR-3664-3p, hsa-miR-4271, hsa-miR-4476, hsa-miR-4504, hsa-miR-4533, hsa-miR-4725-3p, hsa-miR-4747-5p, hsa-miR-4779, hsa-miR-505-3p, hsa-miR-510-5p, hsa-miR-5196-5p, hsa-miR-541-3p, hsa-miR-615-3p, hsa-miR-654-5p,
hsa-miR-6721-5p, hsa-miR-6780b-5p, hsa-miR-6781-3p, hsa-miR-6783-5p, hsa-miR-6876-5p, hsa-miR-6891-5p, hsa-miR-744-5p, hsa-miR-765, hsa-miR-873-5p, hsa-miR-93-3p
